Organism: Homo sapiens
Source: Gene Ontology annotations
Aspect: molecular function
Evidence codes: IBA biological aspect of ancestor; IDA direct assay; IEA electronic annotation

Genes annotated directly (2):
- TMEM86A (transmembrane protein 86A): enables, IDA PMID:36592658; IEA
- TMEM86B (transmembrane protein 86B): enables, IDA PMID:21515882; IEA; IBA

GO term: alkenylglycerophosphocholine hydrolase activity
Catalysis of the reaction: H2O + 1-(1-alkenyl)-sn-glycero-3-phosphocholine = L-1-glycero-3-phosphocholine + an aldehyde.
Identifier: GO:0047408
Parent terms: is a ether hydrolase activity
